Paraseptal emphysema
Homo sapiens, Human Phenotype Ontology gene annotations

Paraseptal emphysema is characterized by predominant involvement of the distal alveoli and their ducts and sacs. It is characteristically bounded by any pleural surface and the interlobular septa. This emphysema is characterized by subpleural and peribronchovascular regions of low attenuation separated by intact interlobular septa, sometimes associated with bullae.

Identifier: HP:0033649
Synonyms: Distal acinar emphysema
Parent terms: is a Emphysema

Genes with this phenotype in their diseases (1):
- ABCA3 (ATP binding cassette subfamily A member 3): interstitial lung disease due to ABCA3 deficiency (OMIM:610921, 2/11)
